Organism: Homo sapiens
Source: Enrichr library Orphanet Augmented 2021
Set type: genes associated with a disease
Resource: http://www.orphadata.org/

Genes (101):
- DCLK1 (doublecortin like kinase 1)
- SRRM3 (serine/arginine repetitive matrix 3)
- ATRNL1 (attractin like 1)
- EFNB3 (ephrin B3)
- TAGLN3 (transgelin 3)
- ACTL6B (actin like 6B)
- PLPPR5 (phospholipid phosphatase related 5)
- CLVS2 (clavesin 2)
- RGS7 (regulator of G protein signaling 7)
- APLP1 (amyloid beta precursor like protein 1)
- GAP43 (growth associated protein 43)
- MEIS3 (Meis homeobox 3)
- MGAT5B (alpha-1,6-mannosylglycoprotein 6-beta-N-acetylglucosaminyltransferase B)
- PAK5 (p21 (RAC1) activated kinase 5)
- KCNQ2 (potassium voltage-gated channel subfamily Q member 2)
- CELF3 (CUGBP Elav-like family member 3)
- MMP16 (matrix metallopeptidase 16)
- REEP2 (receptor accessory protein 2)
- TUBB3 (tubulin beta 3 class III)
- NALF1 (NALCN channel auxiliary factor 1)
- OPCML (opioid binding protein/cell adhesion molecule like)
- ASIC2 (acid sensing ion channel subunit 2)
- GRID2 (glutamate ionotropic receptor delta type subunit 2)
- PCDHA8 (protocadherin alpha 8)
- TMEFF1 (transmembrane protein with EGF like and two follistatin like domains 1)
- KCNC1 (potassium voltage-gated channel subfamily C member 1)
- ARNT2 (aryl hydrocarbon receptor nuclear translocator 2)
- OLFM3 (olfactomedin 3)
- BRINP2 (BMP/retinoic acid inducible neural specific 2)
- SLC6A15 (solute carrier family 6 member 15)
- ZDHHC22 (zDHHC palmitoyltransferase 22)
- CELF5 (CUGBP Elav-like family member 5)
- ASTN1 (astrotactin 1)
- TENM3 (teneurin transmembrane protein 3)
- KIF1A (kinesin family member 1A)
- BRINP1 (BMP/retinoic acid inducible neural specific 1)
- SNAP91 (synaptosome associated protein 91)
- SCG2 (secretogranin II)
- ST6GALNAC5 (ST6 N-acetylgalactosaminide alpha-2,6-sialyltransferase 5)
- KCTD16 (potassium channel tetramerization domain containing 16)
- MAP2 (microtubule associated protein 2)
- PCDHAC2 (protocadherin alpha subfamily C, 2)
- SCN8A (sodium voltage-gated channel alpha subunit 8)
- TMEM151B (transmembrane protein 151B)
- HS6ST3 (heparan sulfate 6-O-sulfotransferase 3)
- NXPH1 (neurexophilin 1)
- CACNA1B (calcium voltage-gated channel subunit alpha1 B)
- PCDH10 (protocadherin 10)
- INA (internexin neuronal intermediate filament protein alpha)
- NMNAT2 (nicotinamide nucleotide adenylyltransferase 2)
- CACNG7 (calcium voltage-gated channel auxiliary subunit gamma 7)
- SCRT1 (scratch family transcriptional repressor 1)
- LRFN5 (leucine rich repeat and fibronectin type III domain containing 5)
- ANK2 (ankyrin 2)
- PCLO (piccolo presynaptic cytomatrix protein)
- UNC13A (unc-13 homolog A)
- ABI2 (abl interactor 2)
- ABCG4 (ATP binding cassette subfamily G member 4)
- CSRNP3 (cysteine and serine rich nuclear protein 3)
- TMEM35A (transmembrane protein 35A)
- SHC3 (SHC adaptor protein 3)
- STXBP1 (syntaxin binding protein 1)
- PCDHA3 (protocadherin alpha 3)
- SNCB (synuclein beta)
- SLITRK1 (SLIT and NTRK like family member 1)
- PCDHA1 (protocadherin alpha 1)
- MAP1B (microtubule associated protein 1B)
- SLC8A2 (solute carrier family 8 member A2)
- ITSN1 (intersectin 1)
- FAM171B (family with sequence similarity 171 member B)
- STMN2 (stathmin 2)
- SCN2A (sodium voltage-gated channel alpha subunit 2)
- CHN1 (chimerin 1)
- TUBB2B (tubulin beta 2B class IIb)
- NSG2 (neuronal vesicle trafficking associated 2)
- GABRG2 (gamma-aminobutyric acid type A receptor subunit gamma2)
- CDK5R2 (cyclin dependent kinase 5 regulatory subunit 2)
- SPOCK3 (SPARC (osteonectin), cwcv and kazal like domains proteoglycan 3)
- GPR37 (G protein-coupled receptor 37)
- SULT4A1 (sulfotransferase family 4A member 1)
- GRIA2 (glutamate ionotropic receptor AMPA type subunit 2)
- PNMA2 (PNMA family member 2)
- ST8SIA3 (ST8 alpha-N-acetyl-neuraminide alpha-2,8-sialyltransferase 3)
- C11orf87 (chromosome 11 open reading frame 87)
- KIF5A (kinesin family member 5A)
- HPCA (hippocalcin)
- SYT1 (synaptotagmin 1)
- TMEM59L (transmembrane protein 59 like)
- NCAN (neurocan)
- GALNT13 (polypeptide N-acetylgalactosaminyltransferase 13)
- SEPTIN3 (septin 3)
- SNAP25 (synaptosome associated protein 25)
- NDRG4 (NDRG family member 4)
- PURG (purine rich element binding protein G)
- CNTN1 (contactin 1)
- LINGO1 (leucine rich repeat and Ig domain containing 1)
- PCDHA11 (protocadherin alpha 11)
- ERC2 (ELKS/RAB6-interacting/CAST family member 2)
- FAXC (failed axon connections homolog, metaxin like GST domain containing)
- KCNF1 (potassium voltage-gated channel modifier subfamily F member 1)
- PCDHA6 (protocadherin alpha 6)

Set: Infantile hypotonia-oculomotor anomalies-hyperkinetic movements-developmental delay syndrome ORPHA:522077
